TCP14 binding targets
Arabidopsis thaliana, Plant Cistrome DAP-seq (O'Malley et al. 2016)

Family: TCP
Product: TEOSINTE BRANCHED, cycloidea and PCF (TCP) 14
GEO sample: GSM1925652
Assay: DAP-seq on native, methylated leaf genomic DNA
Peaks: 177
Target rule: peak summit from 1,000 bp upstream to 200 bp downstream of the gene start

Genes with a peak near their start (51):
ABCI13 ACP4 AGO9 AT1G06200 AT1G06210 AT1G12490 AT1G35365 AT1G60300 AT1G62290 AT2G01010 AT2G01020 AT2G01021 AT2G01023 AT2G01460 AT2G04940 AT2G08986 AT2G10975 AT2G22370 AT2G34620 AT2G43320 AT3G14410 AT3G15220 AT3G15240 AT3G41762 AT3G41979
AT4G18975 AT4G26555 AT4G32480 AT4G34975 AT5G01570 AT5G10340 AT5G56240 AT5G62570 AT5G65570 CKA2 CYP81D5 EPC1 GLYI7 GOX2 HSFA3 INT1 KIPK LECRKA4.3 PID PSKR1 RBL14 SDP1-LIKE TEL2 TPPI VLN1
WRKY47
